Organism: Homo sapiens
Source: Enrichr library Rummagene signatures
Set type: gene sets mined from supplementary tables of open-access papers
Resource: https://rummagene.com/

Labelled up (275):
ACIN1 ADAR ADRM1 AFAP1 AFF4 AJUBA AKIRIN2 ANKHD1 ANKHD1-EIF4EBP3 ANLN ANTXR1 ARHGAP11A ARHGAP39 ARHGEF16 ARHGEF2 ATAD2 ATN1 ATR ATXN2L BAZ1B BAZ2A BCORL1 BRAP C2CD3 C5AR1
CALD1 CASP8AP2 CCAR1 CCDC86 CD276 CDC37 CENPC CENPF CEP55 CHAMP1 CHD4 CIT CNOT12 COL9A3 COPA CSNK2B CTR9 CTTN CUL2 CUL4B DCAF15 DDA1 DDR2 DDX21 DDX24
DENR DHX9 DIDO1 DNM1L DNMT1 DPYSL2 ECT2 EIF3J EIF4B EIF4G1 EPS15 ERRFI1 ESF1 FAM76B FASN FBL FGD6 FKBP4 FLNB FN1 FNBP4 FNDC3B FOSL2 FOXK1 GFPT2
GINS2 GMIP GMPS GORASP2 GP1BA GP1BB GRAMD1A H1-10 H1-3 HAT1 HDGF HDGFL2 HMGA1 HMGN1 HMGXB4 HNRNPA1 HNRNPA1L2 HNRNPA1L3 HNRNPK HSP90AB1 HSP90AB3P HSPB1 HUWE1 ILF3 KIAA1217
KIF4A KIF4B KPNA2 LARP4 LCP1 LIG3 LMNA LMNB1 LMO7 LRRC41 LRRFIP1 LRWD1 LTBP2 MAP4 MAP7 MAP7D1 MASTL MATR3 MBD4 MBIP MCM3 MED13 MED14 MEPCE MGA
MIS18BP1 MKI67 MLLT1 MORC2 MPRIP MSR1 MTDH MYH9 MYO9B NBN NCAPH NCOR1 NES NFIL3 NIFK NIPBL NOC2L NOL8 NOLC1 NOP2 NOP56 NOP58 NPM1 NSRP1 NSUN2
NT5C2 NUCKS1 NUCLEOLIN NUF2 NUFIP2 NUP155 NUP188 NUP214 NUP35 NUP50 NUP88 NUP98 NUSAP1 OAS2 PAICS PALLD PALM2AKAP2 PDS5A PEAK1 PGAM5 PHF8 PI4K2A PIK3C2A PLEC PML
PNPLA2 POLR1G PPAN PPAN-P2RY11 PPFIBP1 PPIG PPME1 PPP1R12A PRAM1 PRKDC PRP4K PRRC2A PRRC2B PRRC2C PSMD1 PTPN12 PUM2 PXN RAB11FIP1 RAB7A RAI1 RANBP2 RBM14 RBM14-RBM4 RBM34
RBM39 RCC1 REPS1 REXO4 RIF1 RPL12 RPS3 RRBP1 RSF1 RSL1D1 SBNO2 SCAF11 SEC16A SEC61B SENP1 SERBP1 SH3PXD2A SKAP2 SMARCA4 SMARCA5 SMPD4 SON SP100 SPEN SQSTM1
SRRM1 SRRM2 SRSF11 SRSF2 SSB STK10 STMN1 STX5 STX7 SYNRG TAF15 TAGLN2 TBC1D4 TCOF1 TEX2 TLN1 TMEM176B TMEM45A TMPO TNS3 TOP2A TOPBP1 TP53 TP53BP1 TPX2
TRAM1 TRIM28 TRIO UBAP2L UBN2 UFD1 ULK1 UNG UTP20 VAPB VIM WAPL WDR75 WIZ XIRP1 XPO5 XRCC1 ZBTB21 ZC3H11A ZC3H11B ZC3HC1 ZMYM2 ZMYND8 ZNF638 ZYX

Set: PMC7019165-thnov10p2115s3.xlsx-Up 382sites-Gene Names
Study: PMC7019165
